# infantile-onset myofibrillar myopathy-2B

Organism: Drosophila melanogaster
Source: Alliance of Genome Resources disease annotations
Evidence codes: IEA electronic annotation

A myofibrillar myopathy that has material basis in homozygous mutation in the CRYAB gene on chromosome 11q23.

Associated genes (8):
- CG13133 (uncharacterized protein): implicated via orthology, IEA based on CRYAB (Hsa)
- CG4461 (uncharacterized protein): implicated via orthology, IEA based on CRYAB (Hsa)
- Hsp22 (Heat shock protein 22): implicated via orthology, IEA based on CRYAB (Hsa)
- Hsp23 (Heat shock protein 23): implicated via orthology, IEA based on CRYAB (Hsa)
- Hsp26 (Heat shock protein 26): implicated via orthology, IEA based on CRYAB (Hsa)
- Hsp67Ba (Heat shock gene 67Ba): implicated via orthology, IEA based on CRYAB (Hsa)
- Hsp67Bc (Heat shock gene 67Bc): implicated via orthology, IEA based on CRYAB (Hsa)
- l(2)efl (lethal (2) essential for life): implicated via orthology, IEA based on CRYAB (Hsa)

Identifier: DOID:0080309
Synonyms: alpha-b crystalin-related fatal infantile hypertonic myofibrillar myopathy; fatal infantile hypertonic myofibrillar myopathy; MFM2B; MFM, fatal infantile hypertonic, alpha-b crystallin-related
Parent terms: is a autosomal recessive disease; is a myofibrillar myopathy
